microRNA set: GO0035137 hindlimb morphogenesis
Species: Homo sapiens
Database: miEAA, miRWalk GO mature

microRNAs (13):
hsa-miR-744-5p hsa-miR-124-3p hsa-miR-16-5p hsa-miR-339-5p hsa-miR-455-3p hsa-miR-103a-3p hsa-miR-26b-5p hsa-miR-320a-3p hsa-miR-10b-5p hsa-miR-615-3p hsa-let-7e-5p hsa-miR-335-5p hsa-miR-423-5p
